Disease: immunodeficiency 59
Species: Rattus norvegicus
Database: Rat Genome Database disease ontology annotations
Description: A B cell and dendritic cell deficiency characterized by granulocytopenia, B-cell and dentritic cell deficiency, recurrent septic infections of the respiratory tract, skin, and mucous membranes, and stress-induced hypoglycemia that has material basis in homozygous or compound heterozygous mutation in the HYOU1 gene on chromosome 11q23.3.
Identifier: DOID:0111974
Synonyms: granulocytopenia with immunoglobin abnormality; granulocytopenia with immunoglobulin abnormality; HYOU1-RELATED CONDITION; IMD59; immunodeficiency 59 and hypoglycemia
Parent terms: is a autosomal recessive disease; is a B cell and dendritic cell deficiency; is a agranulocytosis; is a agammaglobulinemia
Evidence codes: ISO sequence orthology

Genes annotated directly (1):
- Hyou1 (hypoxia up-regulated 1): ISO from OMIM; ISO from ClinVar PMID:17576681
